ARAP3 (Homo sapiens): relations recorded in curated interaction databases

ARAP3 interacts with ALG1L1P (BioGRID) [PMID 33961781]; ANKS1A (BioGRID) [PMID 17314030]; ARHGEF6 (BioGRID) [PMID 17314030]; ASAP1 (BioGRID) [PMID 15090612]; ASB6 (BioGRID) [PMID 33961781]; ASCL4 (BioGRID) [PMID 33961781]; ATG16L1 (BioGRID) [PMID 37689310]; ATG7 (BioGRID) [PMID 33961781]; B4GALT2 (BioGRID) [PMID 33961781]; CD2AP (BioGRID) [PMID 17314030]; CIAO2A (BioGRID) [PMID 33961781]; CIB2 (BioGRID) [PMID 33961781]; CIB3 (BioGRID) [PMID 33961781]; CLASRP (BioGRID) [PMID 33961781]; CLNK (BioGRID) [PMID 25814554]; CRYBB3 (BioGRID) [PMID 33961781]; D2HGDH (BioGRID) [PMID 33961781]; DEF8 (BioGRID) [PMID 33961781]; DHFR (BioGRID) [PMID 33961781]; DNAI2 (BioGRID) [PMID 33961781]; EEF1AKMT3 (BioGRID) [PMID 33961781]; FBXL9P (BioGRID) [PMID 33961781]; GGA3 (BioGRID) [PMID 17314030]; H2BC9 (IntAct/BioGRID) [PMID 30021884]; HES6 (BioGRID) [PMID 33961781].
ARAP3 interacts with HOMER3 (IntAct) [PMID 19345194]; HSPB8 (BioGRID) [PMID 33961781]; INF2 (BioGRID) [PMID 33961781]; INPPL1 (BioGRID) [PMID 17314030]; LRRC31 (BioGRID) [PMID 33005030]; MYC (BioGRID) [PMID 29467282]; NFKBIB (BioGRID) [PMID 33961781]; NPAS1 (BioGRID) [PMID 33961781]; NPRL2 (BioGRID) [PMID 33961781]; NT5C (BioGRID) [PMID 33961781]; NTRK1 (BioGRID) [PMID 25921289]; PARD6B (BioGRID) [PMID 17314030]; PLBD1 (BioGRID) [PMID 33961781]; PLEKHG7 (BioGRID) [PMID 33961781]; PPARD (BioGRID) [PMID 33961781]; PSG11 (BioGRID) [PMID 33961781]; PTEN (BioGRID) [PMID 28675297, 29117568]; PUDP (BioGRID) [PMID 33961781]; RAC3 (BioGRID) [PMID 31871319]; RBBP7 (BioGRID) [PMID 37689310]; RFXANK (BioGRID) [PMID 33961781]; SAMHD1 (BioGRID) [PMID 17314030]; SENP3 (BioGRID) [PMID 33961781]; SF3B3 (BioGRID) [PMID 33961781]; SH3KBP1 (IntAct/BioGRID) [PMID 15090612, 17314030, 31980649].
ARAP3 interacts with SULT1C4 (BioGRID) [PMID 33961781]; SWSAP1 (BioGRID) [PMID 33961781]; TNKS2 (BioGRID) [PMID 17314030]; TOP3B (BioGRID) [PMID 35748872]; TRIM35 (BioGRID) [PMID 33961781]; TRIM67 (BioGRID) [PMID 36215168]; TUBB (BioGRID) [PMID 33961781]; UBXN6 (BioGRID) [PMID 33961781]; UGGT1 (IntAct/BioGRID) [PMID 30021884]; XPO1 (BioGRID) [PMID 26673895]; ZNF252P-AS1 (BioGRID) [PMID 33961781]; ZNRD2 (BioGRID) [PMID 33961781].